# argininosuccinate synthase activity (GO:0004055)

Organism: Homo sapiens
Source: miEAA, GO Annotations indirect mature

microRNAs (13):
hsa-miR-25-3p, hsa-miR-324-5p, hsa-miR-329-3p, hsa-miR-362-3p, hsa-miR-3680-5p, hsa-miR-3941, hsa-miR-5680, hsa-miR-603, hsa-miR-606, hsa-miR-6508-5p, hsa-miR-8067, hsa-miR-8485, hsa-miR-92a-3p
